Organism: Canis lupus familiaris
Source: Gene Ontology annotations
Aspect: molecular function
Evidence codes: IBA biological aspect of ancestor; IEA electronic annotation

Genes annotated directly (1):
- MANBA (mannosidase beta): enables, IEA; IBA

GO term: beta-mannosidase activity
Catalysis of the hydrolysis of terminal, non-reducing beta-D-mannose residues in beta-D-mannosides.
Identifier: GO:0004567
Parent terms: is a mannosidase activity
